Organism: Homo sapiens
Source: GenCC gene-disease validity submissions

Genes (1):
- MYCN (MYCN proto-oncogene, bHLH transcription factor): definitive (autosomal dominant, Ambry Genetics); strong (autosomal dominant, Labcorp Genetics (formerly Invitae)) PMID:18470948; strong (autosomal dominant, Laboratory for Molecular Medicine); supportive (autosomal dominant, Orphanet) PMID:15821734 PMID:18470948; 2 more

Disease: Feingold syndrome type 1
Identifier: MONDO:0008115
